Organism: Homo sapiens
Source: LncTarD

Positively regulated targets (1):
- AGAP2-AS1 (AGAP2 antisense RNA 1): Pancreatic cancer, transcriptional regulation, cell proliferation(+);cell migration(+);cell invasion(+);prognosis; PMID 30814490

Regulator (lncRNA or gene): RREB1 (ras responsive element binding protein 1)
